Phenotype: Erythema
Organism: Homo sapiens
Source: Human Phenotype Ontology gene annotations
Redness of the skin, caused by hyperemia of the capillaries in the lower layers of the skin.
Identifier: HP:0010783
Synonyms: Redness of skin or mucous membrane
Parent terms: is a Vascular skin abnormality
Child terms with annotated genes: Facial erythema (15); Palmoplantar erythema (5); Erythema migrans (1); Necrolytic migratory erythema (1); Perioral erythema (5); Perianal erythema (3)

Genes with this phenotype in their diseases (127):
- COL1A1 (collagen type I alpha 1 chain): Dermatofibrosarcoma protuberans (ORPHA:31112, very frequent)
- KRT14 (keratin 14): Autosomal dominant generalized epidermolysis bullosa simplex, severe form (ORPHA:79396, very frequent)
- TNFRSF1A (TNF receptor superfamily member 1A): Tumor necrosis factor receptor 1 associated periodic syndrome (ORPHA:32960, frequent)
- HLA-DQB1 (major histocompatibility complex, class II, DQ beta 1): Bullous pemphigoid (ORPHA:703, very frequent)
- RAG2 (recombination activating 2): Omenn syndrome (OMIM:603554, 1/1)
- LIG4 (DNA ligase 4): LIG4 syndrome (ORPHA:99812, frequent)
- LORICRIN (loricrin cornified envelope precursor protein): Progressive symmetric erythrokeratodermia (ORPHA:316, very frequent)
- DST (dystonin): hereditary sensory and autonomic neuropathy type 6 (OMIM:614653, 2/3)
- SCN9A (sodium voltage-gated channel alpha subunit 9): Primary erythromelalgia (ORPHA:90026, very frequent)
- XPC (XPC complex subunit, DNA damage recognition and repair factor): Xeroderma pigmentosum (ORPHA:910, frequent)
- STAT3 (signal transducer and activator of transcription 3): hyper-IgE recurrent infection syndrome 1, autosomal dominant (OMIM:147060)
- SULT2B1 (sulfotransferase family 2B member 1): ichthyosis, congenital, autosomal recessive 14 (OMIM:617571, 6/6)
- DDB2 (damage specific DNA binding protein 2): Xeroderma pigmentosum (ORPHA:910, frequent)
- MVK (mevalonate kinase): Hyperimmunoglobulinemia D with periodic fever (ORPHA:343, occasional)
- IL36RN (interleukin 36 receptor antagonist): psoriasis 14, pustular (OMIM:614204)
- MT-CO2 (mitochondrially encoded cytochrome c oxidase II): MELAS (ORPHA:550, occasional)
- ERCC4 (ERCC excision repair 4, endonuclease catalytic subunit): xeroderma pigmentosum group F (OMIM:278760, 14/14); Xeroderma pigmentosum (ORPHA:910, frequent)
- XPNPEP2 (X-prolyl aminopeptidase 2): Renin-angiotensin-aldosterone system-blocker-induced angioedema (ORPHA:100057, occasional)
- TRPV3 (transient receptor potential cation channel subfamily V member 3): Mutilating palmoplantar keratoderma with periorificial keratotic plaques (ORPHA:659, very frequent)
- GJA1 (gap junction protein alpha 1): Erythrokeratodermia variabilis (ORPHA:317, very frequent); erythrokeratodermia variabilis et progressiva 3 (OMIM:617525, 3/3)
- SPINK5 (serine peptidase inhibitor Kazal type 5): Netherton syndrome (OMIM:256500, 10/10); Netherton syndrome (ORPHA:634, very frequent)
- STING1 (stimulator of interferon response cGAMP interactor 1): STING-associated vasculopathy with onset in infancy (OMIM:615934)
- UBA2 (ubiquitin like modifier activating enzyme 2): Aplasia cutis congenita (ORPHA:1114, occasional)
- NAXD (NAD(P)HX dehydratase): NAD(P)HX dehydratase deficiency (OMIM:618321, 1/6)
- MT-TF (mitochondrially encoded tRNA phenylalanine): MELAS (ORPHA:550, occasional)
- KRT1 (keratin 1): Annular Epidermolytic Ichthyosis 2 (OMIM:620148, 4/4); KRT1-related diffuse nonepidermolytic keratoderma (ORPHA:530838, frequent)
- LYN (LYN proto-oncogene, Src family tyrosine kinase): autoinflammatory disease, systemic, with vasculitis (OMIM:620376, 1/1)
- ATP2C1 (ATPase secretory pathway Ca2+ transporting 1): Hailey-Hailey disease (ORPHA:2841, very frequent); Hailey-Hailey disease (OMIM:169600)
- GJB3 (gap junction protein beta 3): Erythrokeratodermia variabilis (ORPHA:317, very frequent)
- MT-CO1 (mitochondrially encoded cytochrome c oxidase I): MELAS (ORPHA:550, occasional)
- MT-ND1 (mitochondrially encoded NADH dehydrogenase 1): MELAS (ORPHA:550, occasional)
- MT-ND6 (mitochondrially encoded NADH dehydrogenase 6): MELAS (ORPHA:550, occasional)
- KRT2 (keratin 2): Superficial epidermolytic ichthyosis (ORPHA:455, occasional)
- ADAM17 (ADAM metallopeptidase domain 17): Neonatal erythroderma-autoinflammation-inflammatory bowel disease syndrome (ORPHA:294023, frequent)
- NOD2 (nucleotide binding oligomerization domain containing 2): Blau syndrome (ORPHA:90340, very frequent)
- IL17RA (interleukin 17 receptor A): Chronic mucocutaneous candidiasis (ORPHA:1334, very frequent)
- TRAF3IP2 (TRAF3 interacting protein 2): Chronic mucocutaneous candidiasis (ORPHA:1334, very frequent)
- GLUL (glutamate-ammonia ligase): congenital brain dysgenesis due to glutamine synthetase deficiency (OMIM:610015, 1/2)
- SERPING1 (serpin family G member 1): hereditary angioedema with C1Inh deficiency (OMIM:106100)
- CLEC7A (C-type lectin domain containing 7A): Chronic mucocutaneous candidiasis (ORPHA:1334, very frequent)
- RECQL4 (RecQ like helicase 4): Baller-Gerold syndrome (OMIM:218600, 1/6); Rothmund-Thomson syndrome type 2 (ORPHA:221016, very frequent)
- ITGA3 (integrin subunit alpha 3): epidermolysis bullosa, junctional 7, with interstitial lung disease and nephrotic syndrome (OMIM:614748)
- CTSB (cathepsin B): Keratolytic winter erythema (ORPHA:50943, very frequent); keratolytic winter erythema (OMIM:148370)
- SCN11A (sodium voltage-gated channel alpha subunit 11): Primary erythromelalgia (ORPHA:90026, very frequent)
- ITGB4 (integrin subunit beta 4): Aplasia cutis congenita (ORPHA:1114, occasional)
- KRT83 (keratin 83): Progressive symmetric erythrokeratodermia (ORPHA:316, very frequent)
- GJB4 (gap junction protein beta 4): Erythrokeratodermia variabilis (ORPHA:317, very frequent); erythrokeratodermia variabilis et progressiva 2 (OMIM:617524, 8/8)
- MEFV (MEFV innate immunity regulator, pyrin): Sweet syndrome (OMIM:608068); Familial Mediterranean fever (ORPHA:342, frequent)
- RAG1 (recombination activating 1): Omenn syndrome (OMIM:603554, 1/1)
- TGM1 (transglutaminase 1): Acral self-healing collodion baby (ORPHA:281127, very frequent)
- HLA-DRB1 (major histocompatibility complex, class II, DR beta 1): Bullous pemphigoid (ORPHA:703, very frequent)
- KRT5 (keratin 5): Autosomal dominant generalized epidermolysis bullosa simplex, severe form (ORPHA:79396, very frequent)
- NDUFB11 (NADH:ubiquinone oxidoreductase subunit B11): Microphthalmia with linear skin defects syndrome (ORPHA:2556, very frequent)
- PSMB8 (proteasome 20S subunit beta 8): proteasome-associated autoinflammatory syndrome 1 (OMIM:256040)
- DSP (desmoplakin): cardiomyopathy, dilated, with wooly hair, keratoderma, and tooth agenesis (OMIM:615821)
- PEPD (peptidase D): Prolidase deficiency (ORPHA:742, very frequent)
- MT-TS1 (mitochondrially encoded tRNA serine 1 (UCN)): MELAS (ORPHA:550, occasional)
- MT-TS2 (mitochondrially encoded tRNA serine 2 (AGU/C)): MELAS (ORPHA:550, occasional)
- OTULIN (OTU deubiquitinase with linear linkage specificity): autoinflammation, panniculitis, and dermatosis syndrome, autosomal dominant (OMIM:621030, 2/2)
- SLC39A4 (solute carrier family 39 member 4): Acrodermatitis enteropathica (ORPHA:37, very frequent)
- MT-TL1 (mitochondrially encoded tRNA leucine 1 (UUA/G)): MELAS (ORPHA:550, occasional)
- IKZF1 (IKAROS family zinc finger 1): Stevens-Johnson syndrome (ORPHA:36426, very frequent)
- CD40LG (CD40 ligand): hyper-IgM syndrome type 1 (OMIM:308230, 1/1)
- CTLA4 (cytotoxic T-lymphocyte associated protein 4): Classic mycosis fungoides (ORPHA:2584, very frequent)
- GNB2 (G protein subunit beta 2): neurodevelopmental disorder with hypotonia and dysmorphic facies (OMIM:619503, 1/12)
- CDKN1B (cyclin dependent kinase inhibitor 1B): Multiple endocrine neoplasia type 4 (ORPHA:276152, occasional)
- ELOVL4 (ELOVL fatty acid elongase 4): ichthyosis, spastic quadriplegia, and impaired intellectual development (OMIM:614457, 2/2)
- GTF2H4 (general transcription factor IIH subunit 4): (OMIM:621435, 1/1)
- KRT10 (keratin 10): ichthyosis, annular epidermolytic 1 (OMIM:607602, 2/2)
- SLURP1 (secreted LY6/PLAUR domain containing 1): Mal de Meleda (ORPHA:87503, frequent)
- CD28 (CD28 molecule): Classic mycosis fungoides (ORPHA:2584, very frequent)
- FERMT1 (FERM domain containing kindlin 1): Kindler epidermolysis bullosa (ORPHA:2908, very frequent)
- ALOXE3 (arachidonate epidermal lipoxygenase 3): autosomal recessive congenital ichthyosis 2 (OMIM:242100, occasional); autosomal recessive congenital ichthyosis 3 (OMIM:606545, occasional)
- IL17F (interleukin 17F): Chronic mucocutaneous candidiasis (ORPHA:1334, very frequent)
- TGM5 (transglutaminase 5): acral peeling skin syndrome (OMIM:609796, 6/6); Acral peeling skin syndrome (ORPHA:263534, frequent)
- MT-TH (mitochondrially encoded tRNA histidine): MELAS (ORPHA:550, occasional)
- PLCG2 (phospholipase C gamma 2): familial cold autoinflammatory syndrome 3 (OMIM:614468, 20/20); autoinflammation-PLCG2-associated antibody deficiency-immune dysregulation (OMIM:614878, 2/2)
- MT-ND5 (mitochondrially encoded NADH dehydrogenase 5): MELAS (ORPHA:550, occasional)
- COX7B (cytochrome c oxidase subunit 7B): Microphthalmia with linear skin defects syndrome (ORPHA:2556, very frequent)
- DSG4 (desmoglein 4): hypotrichosis 6 (OMIM:607903, 1/6)
- MT-ND4 (mitochondrially encoded NADH dehydrogenase 4): MELAS (ORPHA:550, occasional)
- TNFRSF1B (TNF receptor superfamily member 1B): Classic mycosis fungoides (ORPHA:2584, very frequent)
- COL7A1 (collagen type VII alpha 1 chain): Localized dystrophic epidermolysis bullosa, acral form (ORPHA:158673, frequent)
- PERP (p53 apoptosis effector related to PMP22): Mutilating palmoplantar keratoderma with periorificial keratotic plaques (ORPHA:659, very frequent)
- MT-TQ (mitochondrially encoded tRNA glutamine): MELAS (ORPHA:550, occasional)
- SCN10A (sodium voltage-gated channel alpha subunit 10): Primary erythromelalgia (ORPHA:90026, very frequent)
- BMS1 (BMS1 ribosome biogenesis factor): Aplasia cutis congenita (ORPHA:1114, occasional)
- TREX1 (three prime repair exonuclease 1): Aicardi-Goutieres syndrome 1 (OMIM:225750, 1/1)
- ALDH3A2 (aldehyde dehydrogenase 3 family member A2): Sjögren-Larsson syndrome (ORPHA:816, very frequent)
- PIGL (phosphatidylinositol glycan anchor biosynthesis class L): CHIME syndrome (ORPHA:3474, very frequent)
- MBTPS2 (membrane bound transcription factor peptidase, site 2): Mutilating palmoplantar keratoderma with periorificial keratotic plaques (ORPHA:659, very frequent); Ichthyosis follicularis-alopecia-photophobia syndrome (ORPHA:2273, frequent)
- IRF4 (interferon regulatory factor 4): immunodeficiency 131 (OMIM:621097, 1/1)
- MT-CO3 (mitochondrially encoded cytochrome c oxidase III): MELAS (ORPHA:550, occasional)
- TRPM4 (transient receptor potential cation channel subfamily M member 4): Progressive symmetric erythrokeratodermia (ORPHA:316, very frequent)
- DBR1 (debranching RNA lariats 1): xerosis and growth failure with immune and pulmonary dysfunction syndrome (OMIM:620510, 1/1)
- PORCN (porcupine O-acyltransferase): Focal dermal hypoplasia (ORPHA:2092, frequent)
- CSTA (cystatin A): Acral peeling skin syndrome (ORPHA:263534, frequent)
- ERCC5 (ERCC excision repair 5, endonuclease): Xeroderma pigmentosum (ORPHA:910, frequent)
- IKBKG (inhibitor of nuclear factor kappa B kinase regulatory subunit gamma): Incontinentia pigmenti (ORPHA:464, very frequent); incontinentia pigmenti (OMIM:308300)
- PGM3 (phosphoglucomutase 3): immunodeficiency 23 (OMIM:615816, 2/8)
- MT-TW (mitochondrially encoded tRNA tryptophan): MELAS (ORPHA:550, occasional)
- XPA (XPA, DNA damage recognition and repair factor): Xeroderma pigmentosum (ORPHA:910, frequent)
- IL17RC (interleukin 17 receptor C): Chronic mucocutaneous candidiasis (ORPHA:1334, very frequent)
- ERCC3 (ERCC excision repair 3, TFIIH core complex helicase subunit): Xeroderma pigmentosum (ORPHA:910, frequent)
- KLK11 (kallikrein related peptidase 11): ichthyosis with erythrokeratoderma (OMIM:620507, 1/1)
- DDR2 (discoidin domain receptor tyrosine kinase 2): warburg-cinotti syndrome (OMIM:618175)
- LRP1 (LDL receptor related protein 1): keratosis pilaris atrophicans (OMIM:604093, 4/4); Atrophoderma vermiculata (ORPHA:79100, occasional)
- ERCC2 (ERCC excision repair 2, TFIIH core complex helicase subunit): Xeroderma pigmentosum (ORPHA:910, frequent)
- PSMG2 (proteasome assembly chaperone 2): proteasome-associated autoinflammatory syndrome 4 (OMIM:619183, 1/1)
- PDGFB (platelet derived growth factor subunit B): Dermatofibrosarcoma protuberans (ORPHA:31112, very frequent)
- KIT (KIT proto-oncogene, receptor tyrosine kinase): cutaneous mastocytosis (OMIM:154800); Cutaneous mastocytoma (ORPHA:79455, occasional)
- ALOX12B (arachidonate 12-lipoxygenase, 12R type): autosomal recessive congenital ichthyosis 2 (OMIM:242100, occasional)
- HLA-B (major histocompatibility complex, class I, B): Stevens-Johnson syndrome (ORPHA:36426, very frequent)
- NSDHL (NAD(P) dependent 3-beta-hydroxysteroid dehydrogenase NSDHL): CHILD syndrome (OMIM:308050, 1/1)
- WNT10A (Wnt family member 10A): odonto-onycho-dermal dysplasia (OMIM:257980)
- KDSR (3-ketodihydrosphingosine reductase): Erythrokeratodermia variabilis (ORPHA:317, very frequent); Progressive symmetric erythrokeratodermia (ORPHA:316, very frequent); erythrokeratodermia variabilis et progressiva 4 (OMIM:617526, 4/4)
- DCLRE1C (DNA cross-link repair 1C): Omenn syndrome (OMIM:603554, 1/1)
- HCCS (holocytochrome c synthase): Microphthalmia with linear skin defects syndrome (ORPHA:2556, very frequent)
- DLL4 (delta like canonical Notch ligand 4): Aplasia cutis congenita (ORPHA:1114, occasional)
- HPGD (15-hydroxyprostaglandin dehydrogenase): hypertrophic osteoarthropathy, primary, autosomal recessive, 1 (OMIM:259100)
- RNF168 (ring finger protein 168): RIDDLE syndrome (ORPHA:420741, occasional)
- AQP5 (aquaporin 5): Diffuse palmoplantar keratoderma, Bothnian type (ORPHA:2337, frequent)
- NLRP3 (NLR family pyrin domain containing 3): Familial cold urticaria (ORPHA:47045, very frequent)
- LIPN (lipase family member N): autosomal recessive congenital ichthyosis 8 (OMIM:613943)
- AP1S1 (adaptor related protein complex 1 subunit sigma 1): MEDNIK syndrome (OMIM:609313, 3/6)
- FECH (ferrochelatase): protoporphyria, erythropoietic, 1 (OMIM:177000); Autosomal erythropoietic protoporphyria (ORPHA:79278, very frequent)
- PLEC (plectin): Aplasia cutis congenita (ORPHA:1114, occasional)

Further genes annotated to more specific terms (14):
ADGRE2 AIP ANAPC1 BLM C1QB GCGR GJA5 GJA8 KCNQ2 PLD4 RHOH SAT1 SREBF1 USP8
